Organism: Homo sapiens
Source: CellMarker 2.0
Tissue: Endometrium
Condition: normal

Marker genes (2):
- CTH (cystathionine gamma-lyase): experiment (PMID 31883834)
- RSPH4A (radial spoke head component 4A): experiment (PMID 31883834)

Cell type: Ciliated cell, Endometrium
Cell Ontology: CL:0000064
Papers: Endometrial Axin2 + Cells Drive Epithelial Homeostasis, Regeneration, and Cancer following Oncogenic Transformation. Cell stem cell 2019 (PMID 31883834)
